GOBP_NEGATIVE_REGULATION_OF_CELL_KILLING
Mus musculus, MSigDB 2026.2.Mm, GO biological process

negative regulation of cell killing

Exact source: GO:0031342

Members (43):
Klrd1, Serpinb9b, Nckap1l, Serpinb9, Klre1, Ppp3cb, Serpinb9h, Serpinb9f, Pvr, Tap1, Inpp5d, Arrb2, Tap2, Tgfb1, Il7r, Serpinb9g, Nectin2, Serpinb9c, Nectin4, Crk, Gfer, Il13, Klrb1b, Cx3cr1, Clu,
Lgals9, Serpinb9d, Cd59a, Tigit, Il4, Ptprc, Ceacam1, Hsp90ab1, Sh2d1b2, Muc4, Sh2d1b1, Cd59b, Clec12b, Havcr2, Grb2, Clec2d, Serpinb9e, Igf2
